GO term: response to light stimulus
Species: Xenopus tropicalis
Database: Gene Ontology annotations
Description: Any process that results in a change in state or activity of a cell or an organism (in terms of movement, secretion, enzyme production, gene expression, etc.) as a result of a light stimulus, electromagnetic radiation of wavelengths classified as infrared, visible or ultraviolet light.
Identifier: GO:0009416
Parent terms: is a response to radiation
Child terms with annotated genes: visual behavior (1); response to UV (18); detection of light stimulus (33); response to blue light (1); photoperiodism (9); cellular response to light stimulus (36)
Aspect: biological process
Evidence codes: IEA electronic annotation; ISS sequence or structural similarity

Genes annotated directly (2):
- ercc8 (excision repair cross-complementation group 8): acts upstream of or within, IEA
- gnat1 (guanine nucleotide binding protein (G protein), alpha transducing activity polypeptide 1): acts upstream of or within, ISS (part of pinealocyte; part of pineal body)

Further genes annotated to more specific terms (59):
per3, cabp1, aurkb, uvssa, opnpl [provisonal], foxb1, per2, opn5, cry2, ercc4, aanat, gpr52, crip1, opn6a, rgr, ercc5, per1, opn1sw2, LOC100144974, tmtops, xpa, opn4b, opnpt, opn3, gpr21,
cul4a, dtl, pold3, gpr88, gnaq, rho, opn4, sprtn, opn1sw, opn7a, opn8, cry4, cabp2, rbx1, tmtopnb, LOC100489056, opn7b, opn1lw, LOC100497987, opnpp, rrh, ddb2, ercc1, pclaf, cops9,
gna11, tmtopn2, eif2s1, rgs9bp, LOC100495677, XB5887600, cabp4, polh, cry1
